microRNA set: meiotic spindle checkpoint signaling (GO:0044779)
Species: Homo sapiens
Database: miEAA, GO Annotations indirect mature

microRNAs (2):
hsa-miR-10a-5p, hsa-miR-24-3p
